mmu-miR-487b-3p
Mus musculus, RegNetwork

Targets (99):
- Agap3 (ArfGAP with GTPase domain, ankyrin repeat and PH domain 3)
- Alg10 (ALG10 alpha-1,2-glucosyltransferase)
- Arl1 (ADP-ribosylation factor-like 1)
- Astn1 (astrotactin 1)
- Atf7 (activating transcription factor 7)
- Atf7ip (activating transcription factor 7 interacting protein)
- C1ql3 (C1q-like 3)
- C2cd2l (C2 calcium-dependent domain containing 2-like)
- Cachd1 (cache domain containing 1)
- Cd200r1 (CD200 receptor 1)
- Cd244a (CD244 molecule A)
- Cdkn2aip (CDKN2A interacting protein)
- Cep192 (centrosomal protein 192)
- Chka (choline kinase alpha)
- Chmp4b (charged multivesicular body protein 4B)
- Clca2 (chloride channel accessory 2)
- Cldn25 (claudin 25)
- Cntfr (ciliary neurotrophic factor receptor)
- Crebrf (CREB3 regulatory factor)
- Cutal (cutA divalent cation tolerance homolog-like)
- Cyp26a1 (cytochrome P450, family 26, subfamily a, polypeptide 1)
- Cyp4v3 (cytochrome P450, family 4, subfamily v, polypeptide 3)
- D730002M21Rik (RIKEN cDNA D730002M21 gene)
- Dapk1 (death associated protein kinase 1)
- Dock4 (dedicator of cytokinesis 4)
- Efhd2 (EF hand domain containing 2)
- Ehbp1 (EH domain binding protein 1)
- Eif4g1 (eukaryotic translation initiation factor 4, gamma 1)
- Elovl4 (ELOVL fatty acid elongase 4)
- Elovl7 (ELOVL fatty acid elongase 7)
- Epha7 (Eph receptor A7)
- Erg (ETS transcription factor)
- G3bp2 (G3BP stress granule assembly factor 2)
- Glcci1 (glucocorticoid induced transcript 1)
- Gnai3 (G protein subunit alpha i3)
- Gphb5 (glycoprotein hormone beta 5)
- Gpr156 (G protein-coupled receptor 156)
- Hcrtr1 (hypocretin (orexin) receptor 1)
- Hmcn1 (hemicentin 1)
- Il33 (interleukin 33)
- Irs1 (insulin receptor substrate 1)
- Irx3 (Iroquois related homeobox 3)
- Itga1 (integrin alpha 1)
- Itga6 (integrin alpha 6)
- Kat6b (K(lysine) acetyltransferase 6B)
- Kbtbd6 (kelch repeat and BTB (POZ) domain containing 6)
- Kcnk1 (potassium channel, subfamily K, member 1)
- Lamp2 (lysosomal-associated membrane protein 2)
- Macir (macrophage immunometabolism regulator)
- Mael (maelstrom spermatogenic transposon silencer)
- Map2k4 (mitogen-activated protein kinase kinase 4)
- Mstn (myostatin)
- Nrarp (Notch-regulated ankyrin repeat protein)
- Nsmf (NMDA receptor synaptonuclear signaling and neuronal migration factor)
- Pak5 (p21 (RAC1) activated kinase 5)
- Pakap (paralemmin A kinase anchor protein)
- Pfn2 (profilin 2)
- Pitx2 (paired-like homeodomain transcription factor 2)
- Pkd2 (polycystin 2, transient receptor potential cation channel)
- Plpp6 (phospholipid phosphatase 6)
- Pnn (pinin)
- Polr3k (polymerase (RNA) III (DNA directed) polypeptide K)
- Ppip5k1 (diphosphoinositol pentakisphosphate kinase 1)
- Prkcb (protein kinase C, beta)
- Prkg1 (protein kinase, cGMP-dependent, type I)
- Proser1 (proline and serine rich 1)
- Ptpro (protein tyrosine phosphatase receptor type O)
- R3hcc1l (R3H domain and coiled-coil containing 1 like)
- Rarg (retinoic acid receptor, gamma)
- Rnf13 (ring finger protein 13)
- Rpia (ribose 5-phosphate isomerase A)
- Sema3c (sema domain, immunoglobulin domain (Ig), short basic domain, secreted, (semaphorin) 3C)
- Ski (ski proto-oncogene)
- Slc16a14 (solute carrier family 16 (monocarboxylic acid transporters), member 14)
- Slc37a3 (solute carrier family 37 (glycerol-3-phosphate transporter), member 3)
- Slc7a5 (solute carrier family 7 (cationic amino acid transporter, y+ system), member 5)
- Slitrk5 (SLIT and NTRK-like family, member 5)
- Smap1 (small ArfGAP 1)
- Smg7 (SMG7 nonsense mediated mRNA decay factor)
- Snip1 (Smad nuclear interacting protein 1)
- Sp3 (trans-acting transcription factor 3)
- Srsf10 (serine and arginine-rich splicing factor 10)
- Ssbp3 (single-stranded DNA binding protein 3)
- Tiam1 (T cell lymphoma invasion and metastasis 1)
- Tmem181a (transmembrane protein 181A)
- Tmem37 (transmembrane protein 37)
- Tomm40l (translocase of outer mitochondrial membrane 40-like)
- Trps1 (transcriptional repressor GATA binding 1)
- Ube2q1 (ubiquitin-conjugating enzyme E2Q family member 1)
- Ube4b (ubiquitination factor E4B)
- Usp34 (ubiquitin specific peptidase 34)
- Vcam1 (vascular cell adhesion molecule 1)
- Vegfa (vascular endothelial growth factor A)
- Wasf3 (WASP family, member 3)
- Zbtb7c (zinc finger and BTB domain containing 7C)
- Zcchc13 (zinc finger, CCHC domain containing 13)
- Zfp143 (zinc finger protein 143)
- Zfp219 (zinc finger protein 219)
- Zic1 (zinc finger protein of the cerebellum 1)
